GO term: EMC complex
Species: Rattus norvegicus
Database: Gene Ontology annotations
Description: A transmembrane protein complex located in the endoplasmic reticulum (ER) involved in the insertion of newly synthesized proteins in the membrane of the ER. In S. cerevisiae, it has six members: EMC1, EMC2, AIM27, EMC4, KRE27, and EMC6.
Identifier: GO:0072546
Parent terms: is a membrane protein complex; is a endoplasmic reticulum protein-containing complex; part of endoplasmic reticulum membrane
Aspect: cellular component
Evidence codes: IBA biological aspect of ancestor; IEA electronic annotation; ISO sequence orthology; ISS sequence or structural similarity

Genes annotated directly (11):
- Emc1 (ER membrane protein complex subunit 1): part of, IEA; ISO
- Emc10 (ER membrane protein complex subunit 10): part of, ISS; IBA; ISO
- Emc2 (ER membrane protein complex subunit 2): part of, ISS; IBA; IEA; ISO
- Emc3 (ER membrane protein complex subunit 3): part of, ISS; IBA; IEA; ISO
- Emc4 (ER membrane protein complex subunit 4): part of, IEA; ISO
- Emc6 (ER membrane protein complex subunit 6): part of, IEA; IBA; ISO
- Emc7 (ER membrane protein complex subunit 7): part of, IBA; IEA; ISO
- Emc8 (ER membrane protein complex subunit 8): part of, IEA; ISS; IBA; ISO
- Emc9 (ER membrane protein complex subunit 9): part of, IEA; ISS; IBA; ISO
- Mmgt1 (membrane magnesium transporter 1): part of, ISS; IBA; IEA; ISO
- Mmgt2 (membrane magnesium transporter 2): part of, IBA
